MPO Gene-Phenotype Associations
Organism: Mus musculus (genes given as human orthologs)
Source: Harmonizome
observed phenotypes of transgenic mice collected from mouse phenotyping studies

## absent umbilical cord
absence of or failure to form the connective stalk between the fetus and the placenta (Mammalian Phenotype Ontology, MP_0012134)
Genes: ERF, SMAD1, TBX4

## pulmonary alveolar proteinosis
A lung disease that is characterized by abnormal accumulation of surfactant occurs within the alveoli, interfering with gas exchange. (Human Disease Ontology, DOID_12120)
Genes: ADGRF5, CSF2, CSF2RB, NPC1, NPC2

## increased parathyroid adenoma incidence
greater than the expected number of a benign epithelial neoplasm with a glandular organization arising in the parathyroid gland, occurring in a specific population in a given time period (Mammalian Phenotype Ontology, MP_0003495)
Genes: MEN1

## increased endometrial carcinoma incidence
Genes: CABLES1, PTEN, STK11

## abnormal pancreatic delta cell differentiation
atypical production of or inability to produce the cells found in the pancreas that secrete somatostatin, and/or accumulation of pancreatic delta cell precursors (Mammalian Phenotype Ontology, MP_0009183)
Genes: TLE3

## decreased neuronal stem cell self-renewal
an decreased rate in the process by which stem cells divide and proliferate to make more stem cells, perpetuating an decrease in the stem cell pool; self-renewal is division with maintenance of the undifferentiated state (Mammalian Phenotype Ontology, MP_0012207)
Genes: COL1A1, IGF2BP1

## intervertebral disk hypoplasia
underdevelopment or reduced size, usually due to a reduced number of cells, of the cartilaginous and gelatinous structure found between vertebrae (Mammalian Phenotype Ontology, MP_0004681)
Genes: ZEB1

## stomach hypoplasia
underdevelopment or reduced size, usually due to a reduced number of cells, of the stomach (Mammalian Phenotype Ontology, MP_0010788)
Genes: DHRS7B, PBX1

## abnormal lung bud morphology
any structural anomaly of the primary outgrowth of the embryonic trachea i.e. blunt end of the respiratory diverticulum which grows ventrally out of the proximal end of the foregut, then extends caudally and divides into two, forming the anlage of a primary bronchus and all its branches (Mammalian Phenotype Ontology, MP_0010906)
Genes: FGF10, FOXF1, RDH10, STK11, TMTC3

## abnormal peripheral b cell anergy
any anomaly of the processes of B cell anergy that occur outside the bone marrow (Mammalian Phenotype Ontology, MP_0008746)
Genes: CD22

## decreased susceptibility to bone fracture
reduced probability that injury or disease will result in damaged or broken bones (Mammalian Phenotype Ontology, MP_0009878)
Genes: CCR2, CD14, TLR4

## absent retina
absence of the nerve layer lining the back of the eye that senses light, and creates impulses that travel through the optic nerve to the brain (Mammalian Phenotype Ontology, MP_0009773)
Genes: LHX2

## increased urinary bladder transitional cell carcinoma incidence
greater than the expected number of a malignant neoplasm of the transitional epithelial layer of the urinary bladder, occurring in a specific population in a given time period (Mammalian Phenotype Ontology, MP_0009551)
Genes: HTATIP2

## thalamus hyperplasia
overdevelopment or increased size, usually due an increased number of cells in the thalamus (Mammalian Phenotype Ontology, MP_0000833)
Genes: APAF1

## small ureteric bud
reduced size of the epithelial swelling on the Wolffian duct that elongates to invade the adjacent metanephric mesenchyme (Mammalian Phenotype Ontology, MP_0010979)
Genes: BAG6, BCL2

## urinary bladder hypoplasia
underdevelopment or reduced size of the urinary bladder, usually due to a reduced number of cells (Mammalian Phenotype Ontology, MP_0003617)
Genes: HOXA13

## bicuspid pulmonary valve
The presence of a bicuspid pulmonary valve. (Human Phenotype Ontology, HP_0005182)
Genes: HOXA3

## abnormal intestinal mineral absorption
any anomaly in the ability of the body to take up inorganic substances that have importance in body functions into the blood by absorption from the small intestine (Mammalian Phenotype Ontology, MP_0001670)
Genes: KRT8, PHEX, SLC30A7, TFRC, TMPRSS6, VDR

## abnormal frontonasal suture morphology
any structural anomaly of the dense, fibrous connective tissue joint between the frontal and nasal bones (Mammalian Phenotype Ontology, MP_0010043)
Genes: ANKRD11, GTF2IRD1, LMNA

## thick pulmonary valve cusps
an increase in the ratio of the pulmonary valve cusp thickness to the pulmonary artery wall thickness (Mammalian Phenotype Ontology, MP_0010605)
Genes: ADAM19, FOXC1, NTF3, TGFB2

## defasiculated phrenic nerve
misprojection or failure to bundle the motor, sensory and sympathetic neuron axons that project to the diaphragm and other tissues (Mammalian Phenotype Ontology, MP_0001080)
Genes: CLP1, ERBB2, NRG1

## absent memory b cells
absence of distinctly differentiated long-lived B cells that are readily activated upon reencounter of an antigenic determinant; memory B cells differentiate from antigen-activated B cells which have been selected for expression of higher affinity immunoglobulin (Mammalian Phenotype Ontology, MP_0008094)
Genes: IGHG1

## increased basophil cell number
higher than average number of basophils as measured by the percent of the total number of leukocytes (Mammalian Phenotype Ontology, MP_0002606)
Genes: ALOX15, GPRC5C, IKZF1, ITGB2, LYN

## abnormal pro-b cell differentiation
atypical production of or inability to produce the progenitor cells of the B cell lineage, with some lineage specific activity such as early stages of recombination of B cell receptor genes, but are not yet fully committed to the B cell lineage until the expression of PAX5 occurs (Mammalian Phenotype Ontology, MP_0008233)
Genes: CD79B, TNFRSF11B, TNFSF11

## abnormal primordial germ cell apoptosis
change in the timing or the number of primordial germ cells undergoing programmed cell death (Mammalian Phenotype Ontology, MP_0011610)
Genes: KITLG, MAD2L2, REST, ROR2, WNT5A

## abnormal nucleolus morphology
any structural anomaly of the small rounded nuclear substructure that produces ribonucleoprotein (Mammalian Phenotype Ontology, MP_0008830)
Genes: EMG1, POLR1B, RPL38

## nonsyndromic hearing impairment
a form of hearing impairment that is not associated with visible abnormalities of the external ear or other signs and symptoms; the vast majority of hereditary hearing loss is nonsyndromic and can be associated with abnormalities of the middle ear and/or inner ear (Mammalian Phenotype Ontology, MP_0006328)
Genes: CDKN2D, CEACAM16, COL11A2, SLC26A4

## abnormal thoracic duct morphology
any structural anomaly in the largest collecting lymph vessel in the body, beginning at the cisterna chyli at about the level of the second lumbar vertebra, and drains into the systemic (blood) circulation at the left brachiocephalic vein between the left subclavian and left internal jugular veins (Mammalian Phenotype Ontology, MP_0004107)
Genes: FOXC2

## increased uterus carcinoma incidence
greater than the expected number of malignant neoplasms derived from uterine epithelial cells, occurring in a specific population in a given time period (Mammalian Phenotype Ontology, MP_0009223)
Genes: PTEN

## decreased skeletal muscle glycogen level
less than the normal concentration of a readily converted carbohydrate reserve in skeletal muscle (Mammalian Phenotype Ontology, MP_0010399)
Genes: ACTA1, GBE1, GYS1, PRKAB2, SAMD4A

